Organism: Danio rerio
Source: FishEnrichr library Anatomy GeneRIF Predicted zscore
Set type: genes predicted for the term from their co-expression with genes already linked to it

Genes (45):
- alcamb (activated leukocyte cell adhesion molecule b)
- apela (apelin receptor early endogenous ligand)
- cdh2 (cadherin 2, type 1, N-cadherin (neuronal))
- chd7 (chromodomain helicase DNA binding protein 7)
- dla (deltaA)
- dld (deltaD)
- dvl2 (dishevelled segment polarity protein 2)
- epha4a (eph receptor A4a)
- fbl (fibrillarin rRNA 2'-O-methyltransferase)
- fgf3 (fibroblast growth factor 3)
- foxi1 (forkhead box i1)
- frem1b (Fras1 related extracellular matrix 1b)
- gli2b (GLI family zinc finger 2b)
- gpc4 (glypican 4)
- greb1 (growth regulating estrogen receptor binding 1)
- hdac1 (histone deacetylase 1)
- her8a (hairy-related 8a)
- hes3 (hes family bHLH transcription factor 3)
- hoxb1a (homeobox B1a)
- irx7 (iroquois homeobox 7)
- isl2a (ISL LIM homeobox 2a)
- lama1 (laminin subunit alpha 1)
- lamb1a (laminin subunit beta 1a)
- meox1 (mesenchyme homeobox 1)
- neurog1 (neurogenin 1)
- notch3 (notch receptor 3)
- nr2e1 (nuclear receptor subfamily 2, group E, member 1)
- olig4 (oligodendrocyte transcription factor 4)
- otx2a (orthodenticle homeobox 2a)
- ptch2 (patched 2)
- rax (retina and anterior neural fold homeobox)
- rbmx (RNA binding motif protein X-linked)
- sae1 (SUMO1 activating enzyme subunit 1)
- sec31a (SEC31 homolog A, COPII coat complex component)
- six3b (SIX homeobox 3b)
- smarca4a (SWI/SNF related BAF chromatin remodeling complex subunit ATPase 4a)
- smo (smoothened, frizzled class receptor)
- sox11b (SRY-box transcription factor 11b)
- sox2 (SRY-box transcription factor 2)
- tfap2a (transcription factor AP-2 alpha)
- vangl2 (VANGL planar cell polarity protein 2)
- wnt5b (wingless-type MMTV integration site family, member 5b)
- wnt8-2 (protein Wnt-8a ORF2)
- yap1 (Yes1 associated transcriptional regulator)
- znf503 (zinc finger protein 503)

Gene list: anterior neural plate
